# ZNF429 (zinc finger protein 429)

Organism: Homo sapiens
Source: ChEA3, Enrichr query co-occurrence library
Content: the 300 genes that most often appear with the factor in gene lists submitted for enrichment analysis

Co-occurring genes (298):
ZNF493, ZNF100, ZNF43, ZNF91, ZNF253, ZNF626, ZNF737, NCOA3, ZNF708, ZNF254, EGR1, ZNF675, ZNF117, ZNF486, ZNF85, ARHGAP42, ZNF107, ZNF681, ZNF431, ZNF138, ZNF680, ZNF714, NBEA, LRIG1, ZNF772,
ZNF430, TXNIP, SESN3, ZNF506, ZNF141, ARID5B, CADPS2, ZNF92, PBX1, LCOR, ZFP14, FGFR1, ZNF440, ZNF83, ZNF273, ATP8A1, TMT1A, ZBTB20, ZNF844, ZNF93, PTP4A3, FZD9, PCDHB16, ZNF528, ZNF701,
ZNF738, RIPOR2, ZNF345, ZC3H6, ZNF529, NFIA, CHEK2, AURKB, SMIM29, ARL4C, DLEC1, ZNF608, ANK3, FGD4, RFX3, ZNF28, VAV3, ZNF441, ZNF320, ZNF682, ABCA1, NFIB, JAKMIP2, ALCAM, JARID2,
IGFBP5, CAB39L, LPP, SATB1, ZNF426, ABAT, ZNF780A, ZNF813, FOS, EPHA4, BAZ2B, PXDN, FRY, ZNF208, GNPDA1, ZNF709, ZNF33B, COLEC11, ZNF260, RETREG1, CREBRF, ATOSA, CDKN1A, HOOK2, TET1,
PIK3R1, TGFBR3, GRAMD1C, ZNF566, ZNF678, ZNF439, ZNF492, FMN1, HOOK1, SLFN5, ZNF14, ZNF595, HHAT, ZNF585A, ZNF610, JUN, SORL1, ARID4A, ZNF606, KIF5C, ARRDC4, CITED2, MAN1A1, ZNF780B, ZMAT1,
RHOB, LRATD2, ZNF615, ZNF90, PDPK1, BTG2, RORA, ANKRD12, TCF7L2, SERPINB8, LPAR1, PDE3B, MYLIP, ZNF607, MEGF9, LDLR, VCAN, SLC2A13, FANCA, ZNF420, NAPEPLD, ABCB1, ZNF577, NEBL, TRPS1,
ZNF793, RALGPS2, TTLL7, HIP1, MLF2, MAP3K1, ZNF594, CPA4, EDIL3, SMIM14, IKZF2, ST6GAL1, PLCB1, PRKACB, SLC2A3, CNKSR3, ZSCAN18, HDAC9, NEURL1, ZNF471, IFI44L, PLXDC2, SCAI, PDE5A, TRAF3,
CCND2, CPEB4, FADS1, ID2, CELSR1, ZNF382, ZNF585B, ZNF605, EFNB2, BTG1, H2BC5, ZNF248, ZNF573, PLPPR3, MBNL1, MELTF, CXCL10, IGF1R, SORBS2, THRB, CTDSP2, CHD6, TSHZ2, DNAJB4, CHN2,
MINDY2, DDIT4, BCL11A, ARRDC3, ZNF257, AHNAK, ZEB2, CYBRD1, SLC7A11, VSIG2, BHLHE40, ATF7IP, POLR1G, ZFP90, AHI1, DUSP12, GLIS3, ZNF84, ZNF829, ZNF419, CPT1A, CHD7, MYO5C, KCNMA1, SNTB1,
ZNF331, ZNF300, ZNF568, ZNF347, SLC39A10, FLVCR1, MAPK10, DUSP4, FOXN3, ROBO2, NEDD4L, ZNF160, TP53INP1, ZNF350, DDR2, RGS2, PDK4, PAIP2B, PLEKHA1, ZFP30, TENT5A, MAP2K6, B3GNT2, NRCAM, RHOBTB3,
PRUNE2, ZNF790, ZNF264, ZNF845, ZNF135, ZNF611, NR4A2, SOX6, SLCO3A1, PPP1R3B, SIPA1L2, ZNF850, IQGAP2, SGK3, PRKCSH, DPYSL2, SESN1, NRIP1, CDH2, HNRNPU, ADM, KLHL24, SLC8A1, FEM1C, PMAIP1,
ZNF736, ZNF470, KLF12, CLMN, FMO4, PCDH7, SETBP1, ZNF519, GPR155, CDKN2AIP, TET2, DCLK1, GRK3, SLC46A3, RHOU, RNF144A, RNF125, ZNF33A, MAML3, TSPAN2, PKN1, ACADSB, STOX2
